GeneRIF Biological Term Annotations
Organism: Homo sapiens
Source: Harmonizome
Statements describing functions of genes distilled from biomedical publications

GPSM3, PCP2 (goloco)
BANF1, EMD (s173d)
CRABP2, MX1 (sghow)
CCDC6, ERCC6, H2AX (ph2ax)
PPP2CA, PTPA, PTPN1 (ppp2ac)
BLM, ERCC6L, GPX1, LDLR, PLK1 (pich)
ABCG2, ALAS2, FECH, SLC25A37 (protoporphyria)
CDC42, GSK3B, VEGFA (lumenization)
NOX1, TNF (amebic)
PRKG2, RHOA (pkgii)
GSK3B, PPP1R2 (t72)
BRAF, MAPK1, MAPK14, PARD6A, RIT1 (rit)
EGFR, MIR124-1, MIR147A, MIR193A (mir147)
ADAMTS13, HLA-DRB1, TNF (drb111)
BDNF, NR3C1, WWC1 (nonpsychotic)
B3GLCT, PROS1, SEMA7A (tsr)
BCHE, CYP2C9, NPPB, OPRM1, TNNI3, VKORC1 (overdose)
KRT16, KRT6A (fissured)
MAP3K7, PLSCR1, SKIL (snonskil)
PLAU, SERPINA5, SERPINE1 (pai3)
CACNA1A, NRG1 (hyperhidrosis; Abnormal excessive perspiration (sweating). (Human Phenotype Ontology, HP_0000975))
ALK, EGFR, HIP1, KRAS, MET, ROS1 (crizotinib)
ITGAX, ITGB2, MIA3 (tango)
IL23A, IL6, IL7, MBL2 (bacteraemia)
CDK4, FOXM1 (g1stransition)
BRAF, CD34, NES (dysembryoplastic)
CCNB1, CDK1, SREBF1 (s439)
AKT1, CYBA, NDRG1 (paca)
CBFA2T3, HBG1, LDB1 (nli)
ABCA4, PRPH2 (flavimaculatus)
